Set: LINC00997
Species: Homo sapiens
Database: Enrichr library lncHUB lncRNA Co-Expression
Set type: genes whose expression correlates most with the named gene across public RNA-seq samples
Resource: https://amp.pharm.mssm.edu/lnchub/

Genes (100):
ACAP3 AGAP5 AGAP6 AGK AJM1 ANKRD11 ASPHD1 ATP6V0A1 ATXN2 C11orf42 C1GALT1 C9orf50 CCDC82 CENATAC CLCN6 CLIP2 CMTM1 CNOT4 CREB5 CUX1 DPY19L1 DUSP18 DYNC2I1 ENKD1 FAM229A
FOXK1 FRMD5 GPRIN1 HNF1B HOXA3 IQCE KBTBD2 KCNJ14 LY6G5B MACC1 MAP1LC3B MAVS METAP1D MICAL3 MSH5 MSH5-SAPCD1 MT-ATP8 MT-CYB MT-ND2 MT-ND4L MT-ND5 NCOR2 NLGN1 NPAS2 NT5C3A
OSBPL7 PDE8A PDZD9 PJVK PKD1 PLOD3 POLM POLR2J2 POM121 POM121C POU2F1 POU3F3 PRKCA RAB41 RAC1 RBM33 RNPEPL1 RP9 SAPCD1 SFXN3 SLC4A2 SPMIP1 SPPL2B STMN3 STX2
TAF3 TAF4 TAF6 TAS2R4 THRA TMEM169 TNRC18 TSSK3 TUBGCP4 UBE2D4 URGCP WDR91 ZBTB7A ZC3H12B ZCCHC14 ZDHHC8 ZFP41 ZFPM1 ZMIZ2 ZNF23 ZNF316 ZNF621 ZNF746 ZNF789 ZNF862
